Organism: Caenorhabditis elegans
Source: WormEnrichr library GO Biological Process AutoRIF
Set type: genes linked to the term through PubMed papers that mention both

Genes (52):
- air-2 (Aurora/IPL1-related protein kinase 2)
- apx-1 (Anterior pharynx in excess protein 1;Delta-like protein;EGF-like domain-containing protein)
- atl-1 (Serine/threonine-protein kinase ATR;non-specific serine/threonine protein kinase)
- brc-1 (Breast cancer type 1 susceptibility protein homolog;RING-type E3 ubiquitin transferase BRCA1)
- brc-2 (DNA repair protein brc-2)
- cdk-1 (Cyclin-dependent kinase 1)
- cdk-2 (Cyclin-dependent kinase 2;cyclin-dependent kinase)
- cdk-4 (Cyclin-dependent kinase 4 homolog)
- chk-1 (Serine/threonine-protein kinase chk-1)
- cki-1 (Cyclin-dependent kinase inhibitor 1)
- cku-80 (ATP-dependent DNA helicase II subunit 2;Ku C-terminal domain-containing protein;Ku_PK_bind domain-containing protein)
- csb-1 (DNA repair and recombination protein RAD54-like)
- cul-2 (Cullin-2)
- cul-4 (Cullin-4)
- cyb-3 (G2/mitotic-specific cyclin-B3)
- cyd-1 (G1/S-specific cyclin-D)
- cye-1 (G1/S-specific cyclin-E)
- daf-16 (Forkhead box protein O)
- daf-2 (Insulin-like receptor subunit beta;Protein kinase domain-containing protein;receptor protein-tyrosine kinase)
- dog-1 (Helicase ATP-binding domain-containing protein)
- drh-3 (Helicase ATP-binding domain-containing protein)
- egl-1 (Programmed cell death activator egl-1)
- ercc-1 (ERCC1-like central domain-containing protein)
- exo-1 (Exonuclease 1)
- exo-3 (DNA-(apurinic or apyrimidinic site) endonuclease;exodeoxyribonuclease III)
- fan-1 (Fanconi-associated nuclease;Fanconi-associated nuclease 1 homolog)
- fcd-2 (FANCD2)
- gen-1 (GEN1 Holliday junction resolvase homolog)
- gld-1 (Female germline-specific tumor suppressor gld-1)
- glp-4 (Valine--tRNA ligase)
- him-18 (SAP domain-containing protein)
- him-6 (RecQ-like DNA helicase blm-1)
- htp-3 (HORMA domain-containing protein)
- ipp-5 (inositol-polyphosphate 5-phosphatase;putative type I inositol 1,4,5-trisphosphate 5-phosphatase)
- jmjd-1.2 (JmjC domain-containing protein;Lysine-specific demethylase 7 homolog)
- lag-2 (Protein lag-2)
- lig-4 (DNA ligase IV)
- lin-12 (lin-12/Notch intracellular domain)
- lin-23 (F-box domain-containing protein;F-box/WD repeat-containing protein lin-23)
- lrr-1 (PIF1/LRR1 pleckstrin homology domain-containing protein)
- mdh-1 (Malate dehydrogenase, cytoplasmic)
- mrt-1 (5' exonuclease Apollo)
- mus-81 (Crossover junction endonuclease MUS81)
- nth-1 (Endonuclease III homolog)
- slx-1 (Structure-specific endonuclease subunit SLX1 homolog)
- ubxn-3 (UBX domain-containing protein 3)
- ufd-1 (Ubiquitin fusion degradation protein 1 homolog)
- wrn-1 (ATP-dependent helicase wrn-1)
- xpa-1 (XPA C-terminal domain-containing protein)
- xpc-1 (XPC (Xeroderma Pigmentosum group C) DNA repair gene homolog)
- xpf-1 (DNA repair endonuclease XPF)
- ztf-8 (C2H2-type domain-containing protein)

Gene list: mitotic DNA replication (GO:1902969)
